Organism: Mus musculus (genes given as human orthologs)
Source: Harmonizome dataset MPO Gene-Phenotype Associations
Set type: phenotype
Association: gene-phenotype associations from phenotyping studies of knockout mice
Measurement: association by various assays depending on phenotype

Genes (9):
- BARHL2 (BarH like homeobox 2)
- NTRK2 (neurotrophic receptor tyrosine kinase 2)
- FOXN4 (forkhead box N4)
- PTF1A (pancreas associated transcription factor 1a)
- BHLHE22 (basic helix-loop-helix family member e22)
- LAMB2 (laminin subunit beta 2)
- AGTPBP1 (ATP/GTP binding carboxypeptidase 1)
- GDF11 (growth differentiation factor 11)
- RORB (RAR related orphan receptor B)

Gene set: decreased amacrine cell number
reduction in the number of one of the three types of interneurons found in the inner nuclear layer of the mature retina (Mammalian Phenotype Ontology, MP_0008106)
Link: http://www.informatics.jax.org/searches/Phat.cgi?id=MP:0008106
